Cell type: Cytotrophoblast, Placenta
Species: Homo sapiens
Database: CellMarker 2.0
Cell Ontology: CL:0000351
Papers: Cytokeratin 17 as an immunohistochemical marker for intramural cytotrophoblast in human first trimester uteroplacental arteries. Cell and tissue research 1997 (PMID 9082969) | Human placental Hofbauer cells express sprouty proteins: a possible modulating mechanism of villous branching. Placenta 2005 (PMID 15950061)
Tissue: Placenta
Condition: normal

Marker genes (2):
- Cytokeratin-17: experiment (PMID 9082969)
- FGF10 (fibroblast growth factor 10): experiment (PMID 15950061)
